GO term: 3'-tRNA processing endoribonuclease activity
Species: Rattus norvegicus
Database: Gene Ontology annotations
Description: Catalysis of the endonucleolytic cleavage of RNA, removing extra 3' nucleotides from tRNA precursor, generating 3' termini of tRNAs. A 3'-hydroxy group is left at the tRNA terminus and a 5'-phosphoryl group is left at the trailer molecule.
Identifier: GO:0042781
Synonyms: 3' tRNA processing endoribonuclease activity; 3' tRNase activity; tRNA 3' endonuclease activity
Parent terms: is a tRNA-specific ribonuclease activity; is a RNA endonuclease activity producing 5'-phosphomonoesters, hydrolytic mechanism
Aspect: molecular function
Evidence codes: IBA biological aspect of ancestor; IEA electronic annotation; ISO sequence orthology; ISS sequence or structural similarity

Genes annotated directly (2):
- Elac2 (elaC ribonuclease Z 2): enables, IEA; ISS; IBA
- Elac1 (elaC ribonuclease Z 1): enables, IEA; IBA; ISO
